Set: PMC7982411 F1
Species: Homo sapiens
Database: Enrichr library PFOCR Pathways 2023
Study: PMC7982411
Set type: genes read from a pathway figure of a published paper
Resource: https://pfocr.wikipathways.org/

Genes (10):
ARAF, BRAF, KRAS, MAP2K1, MTOR, NRAS, PLK3, PLP1, PLP2, PTEN
